Organism: Sus scrofa
Source: Gene Ontology annotations
Aspect: molecular function
Evidence codes: IBA biological aspect of ancestor; IEA electronic annotation

Genes annotated directly (2):
- PTPMT1: enables, IBA; IEA
- SYNJ1 (synaptojanin 1): enables, IEA

GO term: phosphatidylinositol-5-phosphate phosphatase activity
Catalysis of the reaction: a 1,2-diacyl-sn-glycero-3-phospho-(1D-myo-inositol-5-phosphate) + H2O = a 1,2-diacyl-sn-glycero-3-phospho-(1D-myo-inositol) + phosphate.
Identifier: GO:0102091
Synonyms: phosphatidylinositol-5-phosphate 5-phosphatase activity
Parent terms: is a phosphatidylinositol phosphate 5-phosphatase activity; is a phosphatidylinositol monophosphate phosphatase activity
